immune system cancer
Homo sapiens, Harmonizome dataset DISEASES Text-mining Gene-Disease Association Evidence Scores

An organ system cancer located_in the immune system that is characterized by uncontrolled cellular proliferation in organs of the immune system. (Human Disease Ontology, DOID_0060083)

Set type: disease
Association: gene-disease associations from automated text-mining of biomedical literature
Measurement: association by text-mining

Genes (1646):
CD34, CD5, FLT3, CD19, BCR, BCL6, CD33, CD4, ABL1, CD38, JAK2, CD7, NCAM1, ASRGL1, NPM1, TP53, CD79A, RARA, RUNX1, IL2, CSF2, ALK, CCND1, CD22, CASP3,
BAX, BCL2L1, FUT4, B2M, AKT1, IL3, IFNA1, ETV6, BCL2, PAX5, IL6, EVPL, FER, IGH, ABCB1, ANXA5, HRAS, CD40, MYC, STAT3, CSF3, IL2RA, MPO, DNTT, WT1,
HDAC9, IGHV5-51, THPO, SMUG1, TAL1, TCF3, TIA1, HOXA9, HLA-C, MYH11, MALT1, ITGAM, CR1, NOTCH1, CASP8, HOXD9, IRF4, RUNX1T1, MTOR, PBX1, NUP98, PML, PAX2, CDKN2A, SRC,
TET2, TNF, TCL1A, CD52, THY1, BCL2L11, GZMB, PDLIM7, ZBTB16, LYZ, HLA-A, BIRC3, BCL10, BIRC5, XIAP, MEIS1, LYN, CASP9, MYB, PTPRC, TNFSF10, PARP1, IKZF1, JUN, ALPP,
ALPG, ALPL, RARS1, SYK, CHL1, ACP3, LMO2, B3GAT1, CD40LG, KMT2A, ATM, KRAS, NRAS, MPL, DNMT3A, TFRC, IDH1, ASXL1, FIP1L1, CD44, H3-3B, H3-3A, H3-7, CD68, CRKL,
CD79B, ALB, ICAM1, CD80, PTPN11, JAK1, PRF1, IL4, FASLG, DCK, CD86, BTK, TRAC, MLLT1, PDGFRA, IFNA2, LCK, CXCL12, REL, IDH2, AGO2, HSP90AA1, CCND2, CSF3R, EZH2,
CDA, HLA-B, ADA, CD9, BCL3, MDM2, AICDA, BAALC, PDGFRB, CBL, JAK3, ITGAL, MAEA, TGFB1, CD27, CNTN5, CDKN1A, ITGA4, TNFRSF8, NUP214, TOP1, TNFSF13B, SLC35B2, SH2D1A, ABCG2,
GATA2, CD58, FN1, IGHV1-2, CD37, MECOM, DHFR, DNMT3B, FGFR1, IL1B, FOXP1, CCND3, PRAME, ITGA5, CSF1R, CENPV, NFKBIA, FGFR3, SDC1, ELL, ARHGEF1, ITGB3, IL7, CDKN1B, TARP,
GRB2, IVL, IGHV3-9, KLRK1, PTEN, ASNS, MNX1, CEBPE, PIGA, TLX3, VEGFA, FXYD5, NR3C1, PRDM1, CCR7, FOS, MYO1G, KITLG, FOXP3, CBFA2T3, CXCL13, CCL3, STAT1, IGHV4-39, RFXANK,
TPMT, ABCC3, HSPA4, PHYH, LYL1, DEK, ITGAE, CRP, IL10, F3, PREB, IGHV3-30, PNP, BCL11B, SPI1, STAT5B, TIAM1, CDKN2B, CDK4, PIM2, DIABLO, CD24, CREB1, HBZ, F2,
CDK2, FLT1, TYMS, TLX1, BIRC2, MLLT3, GSTA1, MN1, CD83, SERPINC1, GSTA2, GSTA4, GSTA3, IGLV7-43, NT5E, F8, CXCR5, RB1, PCNA, EBF1, BMI1, RAG2, HDAC1, ZHX2, MTHFR,
IGHV4-34, IL1A, H2AX, FADD, VIL1, CD74, CRLF2, PTHLH, MAF, EPO, TNFSF8, IGF1, FGF2, OAT, DNMT1, GSTT4, GSTT1, FTH1, FTL, ETS1, POU2AF1, CD69, CD8B, GPR15, AFF1,
MMP9, CREBBP, MAPK8, DOT1L, MCL1, EPOR, IL6R, STAT5A, SOX11, FGF19, CDK6, KIT, ITGA2B, TF, CARD11, RELA, SLC22A1, PTPN3, VAV1, SCYL1, TMEM132D, GSTM1, EIF4EBP1, AIFM1, KMT2B,
KIR3DL2, ERVW-1, FBXW7, MLLT10, XBP1, CCNB1, CXCR4, TNFRSF11B, GPR162, TK1, CD59, KAT6A, MAP3K20, DKK1, IL15, GFI1, HYLS1, VCAM1, MIR223, HOXA10, IRF8, CNTN2, CD2, PTPA, CD177,
APAF1, CADM1, RAG1, LMO1, CXCL9, TXN, GAB2, VWF, KIR2DL1, MIR17, CHEK1, MRTFA, MKI67, CSF2RA, CAT, MLF1, PRKDC, SELL, CALR, CTRL, PRKN, SRSF2, CASP2, RPS6KB1, TERT,
MAFB, SIGLEC10, CRBN, IGHV3-21, FPGS, RNASEH2A, BCL11A, KLRD1, CD36, TYRO3, GCSAM, RAC1, AURKB, CDK1, GSTP1, HOXB4, PIDD1, TYK2, FCER2, CCR5, MMP10, RELB, CD70, LEF1, MLLT6,
NF1, HBA1, LPO, RAC3, IL11, LTA, HBA2, ENO2, FYN, BECN1, BLNK, TRAF3, PIM1, PF4, EP300, PTH, GLIS2, SLC5A7, TNFRSF1A, SP100, CARTPT, HLA-G, SCARB2, EGR1, SH3GL1,
PPBP, IRF1, EIF4E, WDR5, CD96, CARS1, TNFSF11, KLRC1, SETBP1, CILK1, CXCR3, CTLA4, RGMA, SKP2, CCL17, DAPK1, XPO1, CD48, ITGAX, GUSB, RBPJ, MVP, HOXD13, MAPK3, PTPRD,
HCK, IL5, NAAA, ZNF185, FCGR1A, TLR9, PTPN12, HPRT1, SCARB1, CARD17P, IL7R, RAD51, DACH1, ARID5B, NCR1, CLEC12A, ACTB, CD200, BACH2, VAPA, ACTG1, ABCC1, CD163, TNFRSF1B, RBBP5,
STAT6, H2AC20, H2AC18, H2AC19, INPP5D, SOD2, JUND, MTAP, XRCC6, MYD88, FGR, HDAC3, MMP2, PROM1, ELANE, DLEU2L, SOCS3, ABL2, TRAF1, IFNG, IGF1R, CDK9, PLEK, TTN, KLF10,
CCNA1, P2RY8, EGFR, PTPN6, PBX3, CKS1B, GAPDH, IGHV1-69, RBM15, EIF2AK3, HDAC4, CD55, MMP11, SEPTIN6, MS4A1, GADD45A, ARHGAP45, NUMA1, PLK1, MX1, PSMA7, U2AF1, ASH2L, CLLU1, NCOA2,
DHDH, ERBB2, IRF6, BGLAP, C1QBP, SLC29A1, ID4, ANK1, NOTCH2, TNFSF9, TNFAIP3, DAXX, CXCL8, PLCG1, CRK, DDIT3, RAPGEF1, KDR, PLG, MAG, FAS, KMT2E, GP1BA, NOTCH2NLA, FES,
PGM1, BRD4, CXCL10, IL9, CD72, DDX10, C19orf48P, RUNX2, SH2B3, SKP1, PTGS2, ESR1, IL2RG, GNG8, TRIM37, CDC25A, CD247, MUC1, BCL2A1, MIR21, NFKB2, NCOR1, SERPINA9, CD276, MAGEC1,
HLF, HDAC6, G6PD, VIM, HPR, THBD, ITGA2, CCR1, CYP1A1, RET, SLC6A7, IFNA21, LIG4, CDKN2C, HLA-DRB1, LGALS7, CALCA, LGALS4, CALM1, ATR, POMC, HP, TNFRSF13C, IFNA17, ITK,
LGALS1, DECR1, LCP2, NFKB1, FCGR3A, CD81, PRTN3, S100A9, GMPS, MIB1, CSN1S1, PGK1, GATA3, TAL2, CDC42, SHMT1, FANCL, LTF, DNAH8, RASGRP1, TSPO, GPX1, HLA-E, BCL9, SERPINF2,
ITGB2, ELN, ANXA2, TOP2B, CD99, NFAT5, ZMYM2, TRIB2, HPSE, CTSG, MSI2, BIK, DOK1, TERF1, PSMB5, CCL22, ETS2, SOCS2, PROS1, MX2, INS, CD6, RPN1, PHF6, H4C3,
H4C2, H4C1, H4C6, H4C5, H4C4, H4C12, H4C11, H4C9, H4C8, H4C15, HOXB8, H4C14, SUZ12, MCF2, FSCN1, H4C13, H4C16, MAPK14, RIPK1, ATL2, MNDA, IGKC, MATK, SST, HDAC2,
MET, ELL2, AKAP17A, GGH, XRCC1, YY1, TBX21, ANG, CDR2, ALOX5, BCOR, NT5C2, MACROD1, CASP7, TNFRSF10B, AURKA, TCL1B, OSTC, AFF4, PICALM, CISH, SLC3A2, RANGAP1, ENDOG, CR2,
SUMO1, COLEC10, IRF2, IMPDH1, SERPINH1, NGFR, ODC1, PMAIP1, SEPTIN5, NFE2, NUMB, NSD2, TRIB1, HOXA5, ATIC, HDAC11, SETD1A, F5, KIR2DL3, IFNB1, SOX4, INA, TPM3, PRDM16, GPX5,
MICA, MTR, CLTC, GPX4, SALL4, CALM3, CALM2, FSCN3, RUNX3, LONP1, KAT2B, ICAM3, SMARCA2, SPIB, MAPK1, GFI1B, CD47, PDGFB, EWSR1, CEACAM8, CDH1, DLEU1, ERAS, LAMP1, KDM6A,
FHIT, BST2, CDC25C, SUV39H1, JAG2, FGF1, ABCC4, HDAC10, ANPEP, IGHJ6, CIITA, PGM3, HIF1A, AKAP13, HMGA2, JUNB, DPYSL5, SULT2B1, NOMO1, NOG, BMF, SBDS, MLH1, HDC, FSCN2,
FANCA, CCL19, HMMR, CSF1, TLR4, BCL2L10, BAD, CASP8AP2, GLB1, ITGB7, MME, TRAF6, MUSK, CD1D, RAC2, ARHGAP32, CCL2, IL1RN, MSH2, SP140, SIRT1, HLA-DRB4, PIK3CD, RASA1, CLEC4C,
MTRR, CNST, CDR1, GATA1, KDM1A, TOP3A, PPARG, LTK, XRCC3, SFRP2, PSIP1, PIM3, SET, USP42, IGKV2-30, CD226, IGKV1-39, BID, SRF, AXL, DLL1, LGALS3, ID2, KIR3DL1, BAK1,
IKBKB, MGP, VDR, HBG2, FGFR1OP2, HOXA6, ATF4, ERF, PI3, FCGR2A, TIMP1, ERCC2, UGCG, ULBP1, CDAN1, CD1A, EIF2S1, SELP, NUP153, ICAM2, CASP10, ROR1, FANCC, POMP, HOXA4,
BBC3, LAT, SMO, CD63, HCLS1, PKM, PXN, ANGPT2, DAP, CTSC, FANCD2, MAPK9, COL18A1, PRIMA1, AFP, JAG1, IGKV3-20, NSG2, SETD2, GZMA, RPS6, PRL, CCR6, ATG7, IL3RA,
GYPA, EIF3A, SPN, CFLAR, H2AB2, CASP4, ADK, SPP1, H2AB1, MAML1, TCF12, SEPTIN9, PBX2, AHI1, INSR, MRE11, AHCY, HMOX1, RPS14, ATG5, DCTD, STMN1, VEGFC, KLHDC8B, CRNN,
FCGR2B, RAD50, HPGDS, SP1, MAP4, GGT1, LDHA, ID1, PIK3CA, FUS, AKT2, CD3D, CD14, PASD1, ASB2, ELF4, CDX4, CD1C, NBPF10, AMD1, SRGN, FKBP4, SLC2A1, ERG, HDAC8,
ZNF384, SLC29A2, SLC19A1, GLS, ABO, GOT2, CCL21, MUM1, ULBP2, CDKN2D, PPIG, TCN1, SELE, CD8A, H2AC14, H2AC7, H2AZ2, SOCS1, MIR146A, AFDN, MACROH2A2, SPA17, GOT1, H2AJ, H2AC12,
SHMT2, GCNT1, NQO1, H2AC17, EPS15, IL21, SPHK1, MSH6, CCNA2, RFC1, CYGB, BRCA2, CCL4, CDKN1C, H2AC8, H2AC4, NFATC1, BRCA1, SAA1, RANBP17, MACROH2A1, FCRL4, PTER, ATP12A, MSC,
ATP4A, H2AC11, MYBL1, CHIC2, MTX1, CEBPB, CCR3, RCC1, EML4, CD3G, MAPRE2, HOXB7, GLS2, FAXDC2, CD28, NUMBL, CYP2E1, SMARCA4, CCL5, ZRSR2, GSK3B, MAGEA3, SYP, RAP1GDS1, TLR7,
LIG3, KIR2DL2, GCNT4, HLA-DPB1, LAT2, TRAF5, HECA, GYPC, ERN1, OSM, HEMGN, BUB1B, BCL7A, PLVAP, S100A10, AR, KAT5, KLRA1P, LEP, USP7, LIG1, DICER1, EAF2, NRP1, TG,
BAG1, NR3C2, LY9, MEN1, MYCN, SFRP1, CASP6, HOXB3, CCR4, TFG, XAF1, SFRP5, GLI1, MLLT11, KLF4, PLAU, ABCB9, TNS1, ANGPT1, TTR, GPR176, MYEOV, FOXO1, CIB1, BDNF,
SLAMF1, ANXA1, CEACAM6, SRI, ZNF521, PGRMC1, HSPA9, DTX1, MGAM, NOL4L, RYR1, USHBP1, CD207, CXCR1, MBTPS1, SNAP23, CD46, WDR76, IDO1, MADCAM1, LSP1, CYP26A1, CDX2, SLAMF7, CRYZ,
THRA, PPEF1, F10, PLCG2, IL13, CABIN1, CCL13, WEE1, DPY30, NFKBIB, ITGB1, PKLR, MNT, ZC3H12D, ID3, HLA-DQB3, AHR, FMOD, CYP3A4, BAG3, SMAD3, CD3E, HSP90B1, CD274, HIC1,
WNT3A, KRT38, MAGEA1, MIR19A, HAMP, CBFA2T2, RHD, PDCD5, NOTCH4, CYP2B6, GSR, ACE, COLQ, FCRL5, DGUOK, ITGA6, SERPINB9, CTSB, AVP, LRPAP1, UCHL5, MDM4, CMA1, STAT2, NGF,
RPSA, HNF4A, SIAH1, FRAT1, PLAT, BIRC7, NECTIN2, LY6E, BNIP3, POU2F2, TCN2, MMUT, STIL, PTK2B, RAD21, WWOX, RRM1, BUB1, TNFRSF10A, DMBT1, BANF1, HAX1, TBL1XR1, XPR1, F7,
ELL3, IBTK, LORICRIN, FOLR2, IRF3, PPP1R15A, MIR10A, NPTN, CRLF1, SETD1B, CUX1, FLI1, FOXO3, TYMP, BST1, GADD45B, SRM, FKBP5, ATF6, FCMR, SELPLG, PCSK5, PIAS3, BATF, HOXA11,
TSR1, EPHA7, MGMT, GYPE, BAGE2, SUMO2, MAP3K14, MYCL, SMAD4, PRRC2A, PHF23, ZKSCAN7, CBX8, NME2, WARS1, P4HB, SIRPA, PNMA2, KLRC2, SETD7, UBE2H, APPL1, ITPA, IGFBP3, KLRB1,
IGLV2-8, RASGRP4, PDCD4, ASPNAT, BBOX1, SCGB1D1, CDK7, VPREB3, RXRA, PGR, RMDN2, MIXL1, MERTK, CDC37, AGAP2, TNFRSF14, BMP2, P2RX5, SMARCB1, HRK, TOP2A, GML, MAP2, SMAD5, SEBOX,
ACHE, TUBA1A, SF3B1, F2R, APRT, PLS3, RCSD1, ZBTB20, CCNG2, SFRP4, PDCD1, PPP1CC, LIFR, CTCF, IGFBP2, ULBP3, NMT1, STAP2, HMGB1, CEBPD, ASXL2, CYLD, CHMP5, NUCLEOLIN, HSF1,
HSPA5, CT45A1, DNAJC2, SEMG1, CLEC2B, FOXM1, IGHJ3, NPRL3, HOXA13, PRRX1, CXXC5, NUDCD1, IRAG2, NMU, ATF5, TGFBR2, DUSP22, SMAD2, CLEC10A, WNT16, ZAP70, IGKV1D-42, NDUFB9, YARS1, NSMCE2,
NDUFAB1, AIRE, ADAM29, ADAMTS2, DGCR8, LYAR, LPL, TET1, PLK2, TIMP2, DNA2, DDIT4, APP, RAP1A, RNASE1, TRADD, TAC1, SPEN, ZMYM3, CCNE2, ISG20, RNF4, CAMLG, DNAJA1, MIRLET7B,
ZNF423, BCL2L2, PMEL, KLK3, TPM4, GGT2P, TNFRSF18, NAV3, TINF2, EFNA5, CD53, CP, TAP1, CHGA, NDUFA5, NME1-NME2, TP73, NELFCD, MTCP1, C5AR1, TENT5C, MICB, HEXIM1, BMP4, MAGEA4,
TOM1, SATB1, IKZF3, GSTM2, SLCO1B1, HABP4, TLR2, MIR221, IGF2, KAT6B, CANX, DERL2, KLRC3, CEP43, CLEC3A, USP14, PRDX5, MYCBP, CST3, NFIA, MEF2C, SSX1, HLA-DRB5, CTSD, FEN1,
TPP2, SUMO3, RBSN, BRPF1, HOXC8, TCTA, ABCA3, ANXA8, AVEN, H2BC7, H2BC4, CXCR2, CCR8, HTRA2, XRCC4, ZFPM1, P2RX7, FLT4, MCRIP2, TLE4, HSPD1, PRODH, POLDIP3, PLA2G1B, IRF7,
HOXC13, MRPS7, TPH1, EPHX1, SSBP2, EAF1, JARID2, HIPK3, DUSP16, HIP1, THBS1, RAD17, YBX1, TNFRSF9, KCNA4, POLL, BLK, RHCE, DLX4, TLR1, KRT20, OAF, NOTCH3, CTAGE1, HOXA2,
WNT5A, CD160, IL18, COPA, FCRL1, FRZB, UEVLD, TLE1, CEBPG, SENP1, NBEA, DDX43, USP18, HAVCR1, ZNF77, SLC22A16, PCBP2, PPP2CA, DROSHA, FCRLA, TLR3, BLVRB, CBFB, BCL2L12, MGAT5,
SQSTM1, LOX, RAD52, MEF2D, ABCC2, FGF7, CTSA, SLC20A2, GSN, IGLV3-10, FMNL1, MB, SSX2IP, CCR2, WIF1, PEBP1, PIK3R1, FANCF, LEPR, MLF2, PTK7, LATS1, MCM2, PTPRJ, FBL,
BSG, SERPING1, GNA13, NKX2-1, MLANA, CYCS, GDF15, CKAP2, PDE4B, LDHC, ADCY2, CYP2C9, FOXO4, CNR1, HSPA8, GCNT2, STK16, PDCD2, FBLL1, POT1, DAPK2, CD82, PRMT1, GNA15, LY75,
JCHAIN, MDFI, CCL27, MMD, CD209, NSD3, SIN3A, CSK, NFIB, ABCB6, GART, PTGDS, TFPI, CDH13, ZNF10, PLAUR, MBP, UNG, NKX6-2, SWAP70, GADD45G, GNRH1, HDLBP, LATS2, CSN2,
HNRNPA1, MSH3, BIRC6, CEBPZ, DDR1, FOXP2, SEMA4D, RIN1, IPO4, PPP1CB, CDH5, USO1, CCNT1, SEPTIN11, LAP3, TYR, RARB, LDB3, EEF1A1P6, GJB2, PPP1CA, MAP1LC3B, CRADD, RNF31, ITPR1,
CYP2D7, LDHB, PAK1, ERCC1, PDE7B, ICOS, TAT, MDC1, DLK1, AKR1C3, PKN1, CDC20, ITGAD, CD244, PBK, KRT5, GBA1, MPIG6B, ABCB4, CCL20, HLA-DMA, EEF1A1, PARP9, CA12, MYBL2,
CHMP2A, SHH, SNAP91, ENO1, CYP2D6, TACC3, CYP2C19, RGS1, CSNK1G3, TARS1, ISG15, VENTX, ADAM17, MAPKAPK2, HNRNPK, DDB1, MIR222, NBN, PLEKHA2, LCN2, UBE2N, PER2, SPTA1, BRD2, TNFRSF17,
IL17A, DNASE1, UMOD, BIRC8, GAS6, FASN, SRSF1, DCT, NR4A3, DFFB, MIR22, NFKBIE, IMPDH2, AMPH, TAF15, MAML2, HBB, PDE4A, SETMAR, TICAM2, TP53INP1, PAG1, PRMT5, MKNK1, SKAP1,
PPP2R5C, RARG, TCHH, ZFP36L2, RNASE2, IRS1, CTAG2, PTPN2, VAV2, IL22, CCNH, EPHB4, GPRC5D, ETV7, PLAGL2, TRIM24, TRIM13, TPT1, TRIM27, LILRA6, RPL12, TP63, RPTOR, HSD11B2, GPI,
CTSS, NAT8, FBXL20, REV3L, KRT7, NMS, SERPINE1, FXYD3, GJB6, HGS, MAZ, ING1, TEK, FAM120C, NPAT, SIRT2, TMEM11, NFATC2, PLXNA1, LPXN, GNA11
